TBX3 20139965 ChIP-Seq MESCs Mouse
Mus musculus, Enrichr library ChEA 2022

Study: PMID:20139965
Set type: target genes near binding peaks of a transcription factor in ChIP experiments
Resource: https://maayanlab.cloud/chea3/

Genes (770):
Clstn2, Aadat, Ppp1r9a, Galnt14, Anp32a, Stard13, Pja1, Pms1, Mapk10, Vcpip1, Hesx1, Oat, Rgma, Nudt21, Pou4f1, Larp7, S100a8, Prep, C1qtnf3, Ap2m1, Gse1, Cpne8, Rpl41, Ncoa3, Tnfaip8,
Usp5, Qtman, Tmem132d, Dlgap2, Tmem106b, Egr2, Hand1, Slc39a14, Cnot6, Itpr2, Snx27, Ly86, Klf4, M6pr, Mbip, Pde4d, Ppargc1a, Trmt5, Ctla4, Slc35f4, Ssh3, Gfm1, Stxbp4, Cadps, Tcp11l2,
Tor3a, Cltc, Lnpep, Trim36, Mad1l1, Rspo3, B4galt1, Mcm2, Isx, Atoh7, Nubpl, Maf1, Skp2, Spag17, Gbe1, Col13a1, Yipf5, Mcl1, Dpep3, Chchd3, Smcr8, Hcfc1r1, Pafah2, Dennd2c, Chrdl1,
Cpd, Ccdc85a, Setd6, Enah, Scoc, Eps15l1, Adamts2, Bace2, Trrap, Nsmce2, Sec61b, Calcoco1, B3gnt7, Pgk1, Bsnd, Pxk, Trh, Gpbp1, Smoc2, Max, Aebp2, Itga9, Ncam1, Pigm, Apob,
Gja1, Zranb2, Lztfl1, Sfmbt2, Id3, Ntn1, Ctdp1, Ing2, Dact1, Akt2, Pde7b, Dtd1, Ctf1, Slc25a24, Atf5, Wnt8a, Pde7a, Tnfrsf19, Ppp2r5b, Nedd1, Kcnip4, Bag1, Fyco1, Nutf2, Cd244a,
Ankar, Plekha4, Sulf2, Lars2, Eps8, Syt7, Ovol1, Ammecr1, Rfc3, Paqr8, Kcna2, Col14a1, Axin2, Gan, Ank1, Tpd52, Inpp4b, Dock2, Ptch1, Npepl1, Atg5, Col23a1, Pip5k1a, Npl, Arl4a,
Stc2, Slc8a3, Hoxb1, Baiap2, Inpp5a, Tlk1, Camta1, Col16a1, Pax6, Nrf1, Tmtc1, Specc1, Sez6l, Gsk3a, Pink1, Raf1, A1bg, Atxn10, Saxo6, Gdf6, Grsf1, Lgi1, Zdhhc14, Serinc3, Hps3,
Cngb3, Gpc4, Ccnc, Fubp3, Rnd3, Erbb4, Tcf21, Mdc1, Kit, Prdm5, Slc12a4, Rps24, Mtmr12, Sipa1l2, Gcnt1, Klhdc7a, Emp1, Oprd1, Appl2, Id2, Klf5, Rpl11, Snx19, Cntn1, Heg1,
Rrs1, Foxp4, Xrn2, Reep3, Amph, Izumo1, Pdia5, Phkg2, Fryl, Krtap13-1, Rgs1, Ext1, Pou5f1, Magi1, Itga1, Nucb2, Fancl, Timm13, Acsl5, Sostdc1, Corin, Slc25a16, Csnk1a1, Has3, Cdk5rap2,
Nufip2, Nkx6-1, St6galnac3, Xrcc2, Agr3, Pcca, Trpm3, Smarca5, Ppm1a, Pdia6, Elavl2, Arhgef10, Mmachc, Sae1, Fbxl19, Trio, Nuak1, Myo3b, Kctd3, Dtwd2, Tmem19, Ccnl1, Ctbp2, Zfp90, Mtf2,
Mtmr3, Adam12, Fbxo27, Pde6d, Tle3, Sfxn3, Btg1, Frem2, Tcea1, Bub3, Gtpbp2, Polr3b, Scn3a, Rims2, Tox3, Apbb1ip, Sertad2, Abcc2, Nedd4l, Tsnaxip1, Uts2r, Prkg1, Lmx1b, Stk31, Rdx,
Hsd17b3, Adk, Kcnk13, Wnt16, Stau1, Nfatc4, Sox4, Skap1, Gspt1, Ankrd12, Vangl1, Cnot8, Zfp42, Ina, Josd2, Tox, Bmi1, Slc6a15, Mbp, Sema6a, Smpdl3b, Kctd15, Opa1, Edil3, Prkar2a,
Ltbp1, Hnf4a, Dis3, Frzb, Frmpd1, Rab39b, Scmh1, Cnot2, Rps6ka1, Plcg2, Csmd3, Rab10, Prdm10, Ncoa1, Kcnh5, Ets1, Sall1, Alk, Klf7, Rfx3, Arhgap17, Terf2, Hrh4, Mllt6, Fahd1,
Ptger2, Mycn, Peg3, Hoxb13, Pemt, Lrig2, Bcor, Ehmt1, Pipox, Pdcd6ip, Ski, Dync1i2, Loxl1, Cacybp, Znrf2, Galnt7, Scarb2, Srp9, Add3, Fgfr2, Plekhh2, Rasip1, Plxdc1, Bdkrb2, Ppp2r5e,
Fbxo8, Slc9a9, Adamts6, Slc1a3, Sesn2, Homer3, Myo9b, Dlg4, Palld, Sox6, Spock1, Col18a1, Flt1, Mdm2, Ap2s1, Reln, Ypel2, Eif4ebp1, Litaf, Ift122, Nos1ap, Lefty1, Arid5b, Pcdh9, Zdhhc2,
Cd86, Nr1d1, Gpc6, Dad1, Ebf1, Ddx23, Zhx2, Arhgef1, Fat1, Rims1, Twf2, Tmeff1, Nup88, Sumo3, Pcdh15, Sulf1, Fblim1, Zswim4, Pcmtd1, Pnp, Crkl, Dmrt1, Slc44a3, Slc38a2, Katnal2,
Cdh12, Unc13c, Ifrd2, Tram2, Prcc, Prdm1, Ptpn3, Grhl2, Ralgps2, Hsp90b1, Spag16, Chst3, Cd33, Auts2, Ctnna1, Chd2, Otud5, Plcb1, Cdkn2aip, Txnl1, Nr2f6, Rpl14, Kcnh1, Znrf1, Flrt2,
Rabac1, Ldoc1, Snca, Pitrm1, Lrba, Sertad4, Sit1, Dkk1, Gzmk, Aldh1b1, Cdh4, Dpy19l1, Btbd9, Mybl2, Cnpy1, Pde3a, Dnajc1, Fgr, Gldc, Sipa1l3, Pigk, Ugt1a1, Tmem161b, Tmem130, Utrn,
Galnt10, Msra, Otx2, Dlgap4, Lyzl1, Spata9, Pnpla7, Foxo1, Fars2, Irx6, Zic3, Nr2f2, Gtf2h4, Dtwd1, Senp6, Trappc6b, Acss1, Nt5dc3, Hk1, Kcna3, Scn8a, Mcf2l, Egf, Glis3, Osbpl5,
Myo10, Mtx2, Arl4c, Pprc1, Arhgap10, Abi2, Tmem9, Hunk, Atp2a2, Fbxo47, Ndufs5, Crygn, Ranbp10, Ppp6c, Coch, Ggta1, Dffa, Plekha6, Pcdh7, Abhd8, Syt3, Dnaja2, Crygs, Crebl2, Abcd4,
Armc2, Sap130, Ahi1, Aven, Azi2, Ggps1, Smyd2, Cdyl, Pde1a, Rad23b, Epb41l3, Scnn1g, Jarid2, Gata3, Mapkbp1, Dagla, Med12, Lifr, Rpn2, Ncoa7, Spire1, Anxa10, Dnmt3b, Kcnh8, Chmp4b,
Slc35a3, Upk1a, Stk32b, Acaca, Zwilch, Zcrb1, St3gal2, Zfyve1, Ntrk2, Scn5a, Glis2, Map4k3, Fto, Cyb561d2, Usp48, Gmpr2, Slc12a3, Lrfn2, Sall4, Pcdhac1, Zfyve19, Mta3, Pld1, Stk38, Dpm1,
Nfib, Ifitm2, Tyro3, Immp2l, Ireb2, Tll1, Ap4e1, Eif4a2, Banp, Thap11, Epc1, Ipmk, Gtf2a1, Alkbh8, Ncln, Iyd, Dr1, Phc1, Fli1, Chn2, Tnpo2, Zranb3, Mcm5, Morc1, Gpr151,
Pphln1, Rhcg, Astn2, Fzd2, Vti1a, Gng10, Metrnl, Rpl18, Ormdl3, Gpr83, Fbxo22, Lipc, Osm, Nr2e1, Prdm16, Rpusd4, Rnf150, Ptprg, Myo1b, Odf1, Npas3, Gli2, Dppa3, Kcnj9, Elovl6,
Ypel3, Polq, Chic2, Apobec1, Nbr1, Galr1, Fzd8, Dnase1, Zmat5, Got2, Thsd4, Tmem51, Invs, Mtss1, Svil, Hhip, Timm22, Sec63, Khdrbs1, Rffl, Prdm14, Cspg5, Tbc1d1, St8sia1, Lemd1,
Arsk, Casz1, Ift74, Lta4h, Rnf152, Zbtb7b, Sp8, Arhgef3, Sox5, Slc25a40, Dtnb, Dnajc18, Thbs2, Rxra, C1qtnf1, Cacna1s, Gypa, Phf12, Nicn1, Hdac9, Glcci1, Rybp, Clybl, Cabin1, Igfbp7,
Tpk1, Asph, Myc, Ghr, Klhl28, Tmem100, Daam1, Nphp3, Slc7a7, Sash1, Adam19, Nudcd1, Dip2c, Lin7c, Plcl2, Ankrd13a, Col4a6, Zic5, Fstl5, Rab12, Zbtb44, Rfx4, Kif21a, Iqgap1, Stim1,
Ddx47, Eomes, Tmem43, Kbtbd7, Acacb, Arg1, Spred1, Ak5, Frmd4a, Nxnl2, Raph1, Cd9, Mrpl34, Neil3, Hace1, Mrpl39, Sfi1, Eea1, Scg3, Crh, Chst10, Ephb4, Npffr2, Slc35b4, Pappa,
Sox9, Lhx6, Chl1, Hacl2, Mmp2, Snx17, Ulk1, Cnr1, Dguok, Cobl, Clpb, Mapre2, Il6st, Ccnd2, Nf2, Lrig1, Sirt1, Echdc2, Unk, Celsr1, Magi2, Zscan22, Pdzd2, Mid1, Chd1,
Tnpo3, Nr5a2, Lef1, Nt5e, Cacna1c, Ablim1, Rhpn2, Rasef, Barx2, Dok5, Sema5b, Slc28a1, Ezh2, Dap, Polr3k, Cops5, Snx10, Rtn4ip1, Klf2, Dlgap3, Hspb8, Dock1, Tmem115, Parvg, Ddit4,
Lrp2, Ppm1f, Abcf2, Rif1, Ptprt, Rin2, Ephb1, Creb5, Exoc5, Negr1, Serping1, Olfm1, Rap1b, Yes1, Plxdc2, Nudt13, Lrrc20, Klf9, Bmp4, Dnmt3a
